Disease: ADRENOCORTICAL CARCINOMA, HEREDITARY
Species: Homo sapiens
Database: DisGeNET, all sources
UMLS: C1859972
Class: Neoplastic Process

Score 0.3 or more (1):
TP53

Score below 0.1, mostly text-mined (12):
- EGFR (epidermal growth factor receptor)
- GJA8 (gap junction protein alpha 8)
- GSTM1 (glutathione S-transferase mu 1)
- GSTP1 (glutathione S-transferase pi 1)
- GSTT1 (glutathione S-transferase theta 1)
- IFNG (interferon gamma)
- KRT7 (keratin 7)
- KRT13 (keratin 13)
- MDM2 (MDM2 proto-oncogene)
- AXIN2 (axin 2)
- DKK4 (dickkopf Wnt signaling pathway inhibitor 4)
- CD274 (CD274 molecule)
